serum specific
Homo sapiens, miEAA, isomiRdb Tissue specific mature

microRNAs (77):
hsa-miR-10523-5p hsa-miR-12122 hsa-miR-12132 hsa-miR-1227-5p hsa-miR-1228-5p hsa-miR-1246 hsa-miR-1285-3p hsa-miR-1290 hsa-miR-1321 hsa-miR-134-5p hsa-miR-185-5p hsa-miR-198 hsa-miR-200c-5p hsa-miR-3145-3p hsa-miR-342-3p hsa-miR-3662 hsa-miR-3666 hsa-miR-3908 hsa-miR-3945 hsa-miR-423-5p hsa-miR-4260 hsa-miR-4433b-3p hsa-miR-4442 hsa-miR-4445-3p hsa-miR-4451
hsa-miR-4466 hsa-miR-4508 hsa-miR-4529-5p hsa-miR-4640-5p hsa-miR-4650-5p hsa-miR-4651 hsa-miR-4694-3p hsa-miR-4715-3p hsa-miR-4718 hsa-miR-4756-5p hsa-miR-4760-5p hsa-miR-4768-3p hsa-miR-4799-3p hsa-miR-483-5p hsa-miR-486-3p hsa-miR-489-5p hsa-miR-492 hsa-miR-510-3p hsa-miR-514b-5p hsa-miR-520f-5p hsa-miR-550a-3p hsa-miR-5590-3p hsa-miR-576-3p hsa-miR-578 hsa-miR-606
hsa-miR-6076 hsa-miR-629-5p hsa-miR-639 hsa-miR-670-5p hsa-miR-6776-5p hsa-miR-6785-5p hsa-miR-6787-5p hsa-miR-6788-5p hsa-miR-6806-5p hsa-miR-6810-5p hsa-miR-6838-5p hsa-miR-6845-3p hsa-miR-6858-5p hsa-miR-6867-3p hsa-miR-6867-5p hsa-miR-6879-5p hsa-miR-7153-3p hsa-miR-8058 hsa-miR-8060 hsa-miR-8063 hsa-miR-8072 hsa-miR-8074 hsa-miR-8085 hsa-miR-875-3p hsa-miR-875-5p
hsa-miR-937-3p hsa-miR-9898
